# Baraitser-Winter syndrome 1

Organism: Rattus norvegicus
Source: Alliance of Genome Resources disease annotations
Evidence codes: IEA electronic annotation

A Baraitser-Winter syndrome that has material basis in heterozygous mutation in the ACTB gene on chromosome 7p22. A subset of patients have a larger deletion of chromosome 7p22 including the ACTB gene and additional variable genes, consistent with a contiguous gene deletion syndrome.

Associated genes (9):
- Acta1 (actin, alpha 1, skeletal muscle): implicated via orthology, IEA based on ACT1 (Sce)
- Acta2 (actin alpha 2, smooth muscle): implicated via orthology, IEA based on ACT1 (Sce)
- Actb (actin, beta): implicated via orthology, IEA based on ACT1 (Sce), ACTB (Hsa)
- Actbl2 (actin, beta-like 2): implicated via orthology, IEA based on ACT1 (Sce)
- Actc1 (actin, alpha, cardiac muscle 1): implicated via orthology, IEA based on ACT1 (Sce)
- Actg1 (actin, gamma 1): implicated via orthology, IEA based on ACT1 (Sce)
- Actg1-ps4 (actin, gamma 1, pseudogene 4): implicated via orthology, IEA based on ACT1 (Sce)
- Actg1l1 (actin, gamma 1 like 1): implicated via orthology, IEA based on ACT1 (Sce)
- Actg2 (actin gamma 2, smooth muscle): implicated via orthology, IEA based on ACT1 (Sce)

Identifier: DOID:0081112
Synonyms: BRWS1; iris coloboma with ptosis, hypertelorism, and mental retardation
Parent terms: is a autosomal dominant disease; is a Baraitser-Winter syndrome
